# Parkinson's disease 17

Organism: Rattus norvegicus
Source: Rat Genome Database disease ontology annotations
Evidence codes: ISO sequence orthology; ISS sequence or structural similarity

A late-onset Parkinson disease that has material basis in heterozygous mutation in the VPS35 gene on chromosome 16q13.

Genes annotated directly (1):
- Vps35 (VPS35 retromer complex component): ISO from OMIM; ISO from ClinVar PMID:17576681; ISS from MouseDO

Identifier: DOID:0060897
Synonyms: autosomal dominant Parkinson disease 17; PARK17; Parkinson disease 17; VPS35-RELATED CONDITION
Parent terms: is a autosomal dominant disease; is a late onset Parkinson's disease
